Organism: Homo sapiens
Source: MSigDB 2026.2.Hs, GO biological process

Members (6):
- TBX1 (T-box transcription factor 1)
- VEGFA (vascular endothelial growth factor A)
- NOTCH1 (notch receptor 1)
- LRP2 (LDL receptor related protein 2)
- NRP1 (neuropilin 1)
- TGFBR1 (transforming growth factor beta receptor 1)

Gene set: GOBP_CORONARY_ARTERY_MORPHOGENESIS
coronary artery morphogenesis
Exact source: GO:0060982
